detection of chemical stimulus
Caenorhabditis elegans, Gene Ontology annotations

The series of events in which a chemical stimulus is received by a cell and converted into a molecular signal.

Identifier: GO:0009593
Synonyms: chemoperception; detection of chemical substance
Parent terms: is a detection of stimulus; part of response to chemical
Child terms with annotated genes: detection of carbon dioxide (3); detection of oxygen (2); detection of molecule of bacterial origin (1); detection of chemical stimulus involved in sensory perception (203)
Aspect: biological process
Evidence codes: IMP mutant phenotype

Genes annotated directly (1):
- srb-6 (Serpentine receptor class beta-6): involved in, IMP PMID:28873053

Further genes annotated to more specific terms (206):
K10C9.4, sra-39, str-258, sri-16, str-233, str-90, str-159, str-228, gcy-9, sri-4, str-108, odr-10, K05D4.9, W08G11.5, Y105C5B.8, str-181, sri-11, sri-5, str-150, str-113, str-106, sra-4, str-220, str-160, Y57G11C.46,
str-84, sra-33, str-264, str-87, str-180, str-262, str-164, str-209, str-240, str-178, str-119, Y19D10A.1, str-154, str-226, sri-15, sra-6, sra-8, str-92, str-236, str-173, str-169, glb-5, str-125, Y37H2C.4, str-227,
str-124, str-200, str-261, str-141, sra-10, str-256, str-2, str-134, str-81, srx-97, str-185, sra-3, str-232, sra-12, str-229, str-156, str-123, str-245, daf-7, str-103, sra-38, Y9C9A.5, str-254, sra-35, str-190,
str-102, sra-34, sri-12, glr-7, str-143, str-196, str-248, str-118, str-244, str-145, sra-37, str-246, str-97, str-165, R10E8.5, str-148, str-187, sra-7, str-268, str-198, tax-4, str-158, str-231, str-204, sra-32,
str-85, str-174, sri-7, str-168, F59A1.15, str-101, str-115, str-131, str-161, str-260, str-129, str-255, str-77, str-155, str-207, str-83, str-88, str-135, str-109, str-166, Y45G12C.10, sra-11, str-225, str-222, str-171,
sri-14, str-116, str-208, str-1, str-121, str-247, sri-10, str-253, str-193, str-89, C55A1.1, str-177, egl-46, sri-13, str-82, sra-9, str-217, T06C12.11, str-199, str-153, str-120, srb-18, str-112, str-267, str-149,
C06B3.1, str-93, str-238, sri-17, str-263, sra-13, str-205, sri-9, str-250, Y6E2A.1, str-130, str-138, str-140, C03H5.9, str-139, str-206, sri-6, str-175, str-144, sra-1, Y45G12C.6, sra-14, str-211, K11E4.6, str-151,
srb-19, str-214, str-3, str-170, str-78, str-86, str-136, str-182, C03H5.7, str-163, Y19D10A.2, str-249, sra-36, F10A3.12, str-111, str-96, str-230, sra-2, str-257, str-221, str-162, str-79, str-114, str-94, str-99,
str-146, str-243, str-172, lim-6, str-252, str-188
